TFAM (Homo sapiens): relations recorded in curated interaction databases

TFAM interacts with AARS2 (BioGRID) [PMID 34079125]; ABCE1 (BioGRID) [PMID 25659154]; ACAD9 (BioGRID) [PMID 32877691]; ACAT1 (BioGRID) [PMID 32877691]; ACE2 (BioGRID) [PMID 36057605]; ACOT1 (BioGRID) [PMID 32877691]; ACOT2 (IntAct/BioGRID) [PMID 30021884, 32877691]; ACTB (IntAct) [PMID 22453275]; AFG3L2 (BioGRID) [PMID 32877691]; AGTRAP (IntAct/BioGRID) [PMID 25416956, 32296183]; AK4 (BioGRID) [PMID 32877691]; ALAS1 (BioGRID) [PMID 32877691]; ANGEL2 (BioGRID) [PMID 32877691]; ANKRD34C (BioGRID) [PMID 31536960]; ANLN (BioGRID) [PMID 31586073]; ARHGAP23 (IntAct/BioGRID) [PMID 32203420]; ARID2 (BioGRID) [PMID 32877691]; ARIH1 (BioGRID) [PMID 27565346]; ARL6IP1 (IntAct/BioGRID) [PMID 25416956]; ATAD3A (IntAct) [PMID 22453275]; ATAD3B (IntAct) [PMID 22453275]; ATG16L1 (BioGRID) [PMID 30196744]; ATP5F1B (BioGRID) [PMID 32877691]; ATP5MF-PTCD1 (BioGRID) [PMID 32877691]; ATP5PB (BioGRID) [PMID 32877691].
TFAM interacts with ATP5PD (BioGRID) [PMID 32877691]; ATP5PF (BioGRID) [PMID 32877691]; ATP5PO (BioGRID) [PMID 32877691]; ATPAF1 (BioGRID) [PMID 32877691]; AUH (BioGRID) [PMID 32877691]; AURKAIP1 (IntAct/BioGRID) [PMID 29568061]; AXL (IntAct/BioGRID) [PMID 35384245]; BAZ1B (BioGRID) [PMID 24981860]; BAZ2A (BioGRID) [PMID 32877691]; BCAR1 (IntAct) [PMID 28007913]; BCR (IntAct/BioGRID) [PMID 32707033]; BET1 (IntAct/BioGRID) [PMID 29568061]; BMI1 (IntAct) [PMID 34316702]; BRD3 (BioGRID) [PMID 30554943]; BRD4 (BioGRID) [PMID 30554943, 31239290]; BRD8 (BioGRID) [PMID 31753913]; BRPF3 (BioGRID) [PMID 31753913]; BTF3 (BioGRID) [PMID 33644029]; C1QBP (BioGRID) [PMID 22904065, 32877691]; C8orf33 (BioGRID) [PMID 35831314]; C8orf82 (BioGRID) [PMID 32877691]; CALM1 (BioGRID) [PMID 35271311]; CALM2 (BioGRID) [PMID 35271311]; CALM3 (BioGRID) [PMID 35271311]; CAND1 (IntAct/BioGRID) [PMID 21145461].
TFAM interacts with CANX (BioGRID) [PMID 31536960]; CARS2 (BioGRID) [PMID 32877691]; CASP8 (IntAct) [PMID 34591642]; CCNF (BioGRID) [PMID 36114006]; CDC14B (BioGRID) [PMID 27432908]; CDK1 (IntAct/BioGRID) [PMID 32707033]; CEBPZ (BioGRID) [PMID 24981860]; CFTR (IntAct) [PMID 36012204]; CGAS (IntAct) [PMID 28902841]; CHMP4C (BioGRID) [PMID 31586073]; CIC (BioGRID) [PMID 29844126]; CIT (BioGRID) [PMID 31586073]; CKAP4 (IntAct) [PMID 22453275]; CLEC4D (BioGRID) [PMID 34709727]; CLEC4E (BioGRID) [PMID 34709727]; CLPP (IntAct/BioGRID) [PMID 26058080, 31056398, 32628020]; CLUAP1 (BioGRID) [PMID 29615496]; COL8A2 (BioGRID) [PMID 32296183]; COPS5 (IntAct/BioGRID) [PMID 21145461]; COX4I1 (BioGRID) [PMID 31536960]; COX5A (BioGRID) [PMID 31536960]; COX6C (BioGRID) [PMID 31536960]; COX7C (BioGRID) [PMID 31536960]; COX8A (BioGRID) [PMID 34079125]; CS (BioGRID) [PMID 32877691, 34079125].
TFAM interacts with CTNNB1 (BioGRID) [PMID 31536960]; CTSL (BioGRID) [PMID 34709727]; CUL3 (IntAct/BioGRID) [PMID 21145461]; CUL7 (BioGRID) [PMID 24711643]; CUX1 (BioGRID) [PMID 32877691]; CYC1 (BioGRID) [PMID 31536960]; CYLD (BioGRID) [PMID 27591049]; DACH1 (BioGRID) [PMID 32877691]; DAP3 (IntAct/BioGRID) [PMID 22453275, 32877691]; DBT (BioGRID) [PMID 32877691]; DDRGK1 (BioGRID) [PMID 32807901]; DDX18 (BioGRID) [PMID 24981860]; DDX50 (BioGRID) [PMID 32877691]; DDX54 (BioGRID) [PMID 32877691]; DHX30 (IntAct/BioGRID) [PMID 22453275, 32877691]; DLST (BioGRID) [PMID 32877691]; DNAJC19 (BioGRID) [PMID 33957083]; DNM1L (IntAct) [PMID 30914652]; DOT1L (BioGRID) [PMID 35850772]; E2F4 (BioGRID) [PMID 35253629]; EARS2 (BioGRID) [PMID 32877691]; ECHS1 (BioGRID) [PMID 32877691]; ECI2 (BioGRID) [PMID 32877691]; ECSIT (BioGRID) [PMID 32877691]; ECT2 (BioGRID) [PMID 31586073].
TFAM interacts with EED (BioGRID) [PMID 24457600]; EEF1G (BioGRID) [PMID 35831314]; EGFR (IntAct/BioGRID) [PMID 35384245]; EHMT2 (BioGRID) [PMID 32877691]; EIF3F (BioGRID) [PMID 31527668]; ELAC2 (BioGRID) [PMID 32877691]; ELAVL1 (BioGRID) [PMID 19322201]; ELK1 (IntAct/BioGRID) [PMID 31980649]; ELK3 (IntAct/BioGRID) [PMID 35140242]; EN1 (IntAct/BioGRID) [PMID 35140242]; EPHA1 (IntAct/BioGRID) [PMID 35384245]; EPHA10 (IntAct/BioGRID) [PMID 35384245]; EPHA2 (IntAct/BioGRID) [PMID 35384245]; EPHB2 (IntAct/BioGRID) [PMID 35384245]; ERAL1 (IntAct/BioGRID) [PMID 22453275, 32877691]; ESR1 (IntAct/BioGRID) [PMID 31527615]; ETFA (BioGRID) [PMID 32877691]; ETFB (BioGRID) [PMID 32877691]; ETV4 (IntAct/BioGRID) [PMID 35140242]; FANCD2 (BioGRID) [PMID 31180492]; FBXW11 (BioGRID) [PMID 25332235]; FGFR2 (IntAct/BioGRID) [PMID 35384245]; FLT1 (IntAct/BioGRID) [PMID 35384245]; FMC1 (BioGRID) [PMID 32877691]; FN1 (IntAct/BioGRID) [PMID 19738201].
TFAM interacts with FOXA1 (BioGRID) [PMID 30572598]; FURIN (BioGRID) [PMID 34709727]; FZR1 (BioGRID) [PMID 33306668]; GADD45GIP1 (IntAct) [PMID 22453275]; GATA4 (IntAct/BioGRID) [PMID 35140242]; GATB (BioGRID) [PMID 32877691]; GATD3 (BioGRID) [PMID 32877691]; GFM1 (BioGRID) [PMID 32877691]; GLS (BioGRID) [PMID 32877691]; GLUD1 (BioGRID) [PMID 32877691]; GNL2 (BioGRID) [PMID 24981860]; GOPC (IntAct/BioGRID) [PMID 28514442, 33961781]; GRPEL1 (BioGRID) [PMID 32877691]; GRSF1 (BioGRID) [PMID 23473034, 32877691]; GTPBP6 (BioGRID) [PMID 32877691]; GUF1 (BioGRID) [PMID 32877691]; H1-3 (BioGRID) [PMID 24981860]; H2BC5 (BioGRID) [PMID 24981860]; H3-3A (IntAct) [PMID 22453275]; H3-3B (IntAct) [PMID 22453275]; H4C1 (IntAct/BioGRID) [PMID 22453275, 30804502]; H4C11 (IntAct/BioGRID) [PMID 22453275, 30804502]; H4C12 (IntAct/BioGRID) [PMID 22453275, 30804502]; H4C13 (IntAct/BioGRID) [PMID 22453275, 30804502]; H4C14 (IntAct/BioGRID) [PMID 22453275, 30804502].
TFAM interacts with H4C15 (IntAct/BioGRID) [PMID 22453275, 30804502]; H4C16 (IntAct/BioGRID) [PMID 22453275, 30804502]; H4C2 (IntAct/BioGRID) [PMID 22453275, 30804502]; H4C3 (IntAct/BioGRID) [PMID 22453275, 30804502]; H4C4 (IntAct/BioGRID) [PMID 22453275, 30804502]; H4C5 (IntAct/BioGRID) [PMID 22453275, 30804502]; H4C6 (IntAct/BioGRID) [PMID 22453275, 30804502]; H4C8 (IntAct/BioGRID) [PMID 22453275, 30804502]; H4C9 (IntAct/BioGRID) [PMID 22453275, 30804502]; HADH (BioGRID) [PMID 32877691]; HADHA (BioGRID) [PMID 31536960, 32877691]; HADHB (BioGRID) [PMID 31536960]; HARS2 (BioGRID) [PMID 32877691]; HEXIM1 (BioGRID) [PMID 29845934]; HINT2 (BioGRID) [PMID 32877691]; HMGB1 (BioGRID) [PMID 32877691]; HRAS (IntAct/BioGRID) [PMID 30194290]; HSCB (IntAct/BioGRID) [PMID 28380382, 33957083]; HSD17B10 (BioGRID) [PMID 32877691]; HSDL2 (BioGRID) [PMID 32877691]; HSP90B1 (BioGRID) [PMID 31536960]; HSPA8 (BioGRID) [PMID 32687490]; HSPD1 (IntAct/BioGRID) [PMID 29568061]; IARS2 (BioGRID) [PMID 32877691]; IBA57 (BioGRID) [PMID 32877691].
TFAM interacts with IFITM1 (BioGRID) [PMID 34709727]; IFITM3 (BioGRID) [PMID 34709727]; IKBKE (IntAct) [PMID 17353931]; IMMP1L (IntAct/BioGRID) [PMID 31617661]; IMMP2L (IntAct/BioGRID) [PMID 31617661]; INS (BioGRID) [PMID 32457219]; IRF2 (IntAct/BioGRID) [PMID 30833792]; JUN (IntAct) [PMID 25609649]; KCTD17 (BioGRID) [PMID 26186194]; KGD4 (BioGRID) [PMID 32877691]; KIF14 (BioGRID) [PMID 31586073]; KIF20A (BioGRID) [PMID 31586073]; KIFC1 (BioGRID) [PMID 24981860]; KLF12 (IntAct/BioGRID) [PMID 35140242]; KLF16 (IntAct/BioGRID) [PMID 35140242]; KLF3 (IntAct/BioGRID) [PMID 35140242]; KRR1 (BioGRID) [PMID 24981860]; LACTB (BioGRID) [PMID 31536960]; LARP7 (BioGRID) [PMID 29845934]; LEMD3 (BioGRID) [PMID 32877691]; LETM1 (BioGRID) [PMID 32877691]; LHX2 (IntAct/BioGRID) [PMID 35140242]; LHX4 (IntAct/BioGRID) [PMID 35140242]; LHX8 (IntAct/BioGRID) [PMID 35140242]; LMNA (IntAct/BioGRID) [PMID 29568061].
TFAM interacts with LONP1 (IntAct) [PMID 25574826]; LRPPRC (BioGRID) [PMID 32877691]; LRRC59 (IntAct) [PMID 22453275]; LYRM4 (BioGRID) [PMID 32877691]; MAFB (BioGRID) [PMID 31822558]; MAGEF1 (BioGRID) [PMID 29225034]; MAP4K2 (BioGRID) [PMID 32640226]; MAPT (IntAct) [PMID 35063084]; MCC (IntAct) [PMID 17353931]; MDH2 (BioGRID) [PMID 32877691]; MEN1 (BioGRID) [PMID 35850772]; MEPCE (BioGRID) [PMID 29845934]; METTL15 (BioGRID) [PMID 32877691]; METTL17 (BioGRID) [PMID 32877691]; MGME1 (BioGRID) [PMID 32877691]; MGST3 (IntAct/BioGRID) [PMID 29568061, 31536960, 32296183]; MICOS10 (BioGRID) [PMID 31536960]; MMAB (BioGRID) [PMID 32877691]; MOSPD2 (IntAct) [PMID 29858488]; MRM1 (BioGRID) [PMID 29568061]; MRM3 (BioGRID) [PMID 32877691]; MRPL1 (BioGRID) [PMID 32877691]; MRPL10 (BioGRID) [PMID 32877691]; MRPL11 (IntAct) [PMID 22453275]; MRPL12 (BioGRID) [PMID 32877691].
TFAM interacts with MRPL15 (IntAct) [PMID 22453275]; MRPL19 (BioGRID) [PMID 32877691]; MRPL20 (BioGRID) [PMID 32877691]; MRPL21 (BioGRID) [PMID 32877691]; MRPL22 (IntAct/BioGRID) [PMID 22453275, 32877691]; MRPL23 (IntAct/BioGRID) [PMID 22453275, 32877691]; MRPL24 (BioGRID) [PMID 32877691]; MRPL28 (BioGRID) [PMID 32877691]; MRPL3 (IntAct) [PMID 22453275]; MRPL35 (IntAct) [PMID 22453275]; MRPL37 (BioGRID) [PMID 32877691]; MRPL38 (IntAct) [PMID 22453275]; MRPL39 (IntAct) [PMID 22453275]; MRPL4 (IntAct/BioGRID) [PMID 22453275, 32877691]; MRPL40 (BioGRID) [PMID 32877691]; MRPL41 (IntAct/BioGRID) [PMID 22453275, 32877691]; MRPL42 (BioGRID) [PMID 32877691]; MRPL43 (IntAct/BioGRID) [PMID 22453275, 32877691]; MRPL44 (BioGRID) [PMID 32877691]; MRPL45 (BioGRID) [PMID 32877691]; MRPL46 (BioGRID) [PMID 32877691]; MRPL47 (BioGRID) [PMID 32877691]; MRPL48 (BioGRID) [PMID 32877691]; MRPL49 (IntAct) [PMID 22453275]; MRPL50 (BioGRID) [PMID 32877691].
TFAM interacts with MRPL53 (BioGRID) [PMID 32877691]; MRPL55 (BioGRID) [PMID 32877691]; MRPL58 (IntAct/BioGRID) [PMID 20186120, 22453275, 32877691]; MRPS10 (IntAct/BioGRID) [PMID 22453275, 24981860, 32877691]; MRPS11 (IntAct/BioGRID) [PMID 22453275, 32877691]; MRPS14 (IntAct/BioGRID) [PMID 22453275, 32877691]; MRPS16 (IntAct/BioGRID) [PMID 22453275, 32877691]; MRPS17 (IntAct/BioGRID) [PMID 22453275, 32877691]; MRPS18B (BioGRID) [PMID 32877691]; MRPS18C (BioGRID) [PMID 32877691]; MRPS2 (IntAct/BioGRID) [PMID 22453275, 32877691]; MRPS21 (BioGRID) [PMID 32877691]; MRPS22 (IntAct/BioGRID) [PMID 22453275, 32877691]; MRPS23 (IntAct/BioGRID) [PMID 22453275, 32877691]; MRPS24 (IntAct/BioGRID) [PMID 22453275, 32877691]; MRPS25 (BioGRID) [PMID 32877691]; MRPS26 (IntAct/BioGRID) [PMID 22453275, 32877691]; MRPS27 (IntAct/BioGRID) [PMID 22453275, 32877691]; MRPS28 (IntAct/BioGRID) [PMID 22453275, 32877691]; MRPS31 (IntAct/BioGRID) [PMID 22453275, 32877691]; MRPS33 (BioGRID) [PMID 32877691]; MRPS34 (IntAct/BioGRID) [PMID 22453275, 32877691]; MRPS35 (IntAct/BioGRID) [PMID 22453275, 32877691]; MRPS5 (IntAct/BioGRID) [PMID 22453275, 32877691]; MRPS6 (BioGRID) [PMID 32877691].
TFAM interacts with MRPS7 (IntAct/BioGRID) [PMID 22453275, 24981860, 32877691]; MRPS9 (IntAct/BioGRID) [PMID 22453275, 32877691]; MRRF (BioGRID) [PMID 32877691]; MT-CO2 (BioGRID) [PMID 31536960]; MTERF3 (BioGRID) [PMID 32877691]; MTIF2 (BioGRID) [PMID 32877691]; MTIF3 (BioGRID) [PMID 32877691]; MTNAP1 (BioGRID) [PMID 32877691]; MTPAP (BioGRID) [PMID 32877691]; MTRES1 (BioGRID) [PMID 32877691]; MTRF1 (BioGRID) [PMID 32877691]; MTRFR (BioGRID) [PMID 32877691]; MYC (IntAct/BioGRID) [PMID 21150319, 29467282, 35013218]; MYCN (BioGRID) [PMID 35013218]; NDUFA12 (BioGRID) [PMID 32877691]; NDUFA2 (BioGRID) [PMID 32877691]; NDUFA5 (BioGRID) [PMID 32877691]; NDUFA6 (BioGRID) [PMID 32877691]; NDUFA7 (BioGRID) [PMID 32877691]; NDUFA9 (BioGRID) [PMID 31536960, 32877691]; NDUFAB1 (BioGRID) [PMID 32877691]; NDUFAF2 (BioGRID) [PMID 32877691]; NDUFAF4 (BioGRID) [PMID 32877691]; NDUFAF5 (BioGRID) [PMID 32877691]; NDUFAF7 (BioGRID) [PMID 32877691].
TFAM interacts with NDUFS1 (IntAct/BioGRID) [PMID 22453275, 32877691]; NDUFS2 (BioGRID) [PMID 31536960, 32877691]; NDUFS3 (BioGRID) [PMID 31536960, 32877691]; NDUFS4 (BioGRID) [PMID 32877691]; NDUFS6 (BioGRID) [PMID 32877691]; NDUFS7 (BioGRID) [PMID 31536960, 32877691]; NDUFS8 (BioGRID) [PMID 32877691]; NDUFV1 (BioGRID) [PMID 32877691]; NDUFV2 (BioGRID) [PMID 32877691]; NDUFV3 (BioGRID) [PMID 32877691]; NEDD1 (BioGRID) [PMID 23443559]; NFATC2 (BioGRID) [PMID 27637333]; NFATC4 (IntAct/BioGRID) [PMID 35140242]; NFKB1 (IntAct) [PMID 25609649]; NFS1 (BioGRID) [PMID 32877691]; NIPSNAP1 (BioGRID) [PMID 31536960, 32877691]; NKX2-1 (BioGRID) [PMID 28192407]; NKX2-5 (IntAct/BioGRID) [PMID 35140242]; NME4 (BioGRID) [PMID 32877691]; NRAS (IntAct/BioGRID) [PMID 30194290]; NUPR1 (BioGRID) [PMID 32780723]; NUSAP1 (BioGRID) [PMID 24981860]; OGDH (BioGRID) [PMID 32877691]; PAN2 (BioGRID) [PMID 23398456]; PARL (IntAct/BioGRID) [PMID 31617661].
TFAM interacts with PARP1 (BioGRID) [PMID 35271311]; PDE12 (BioGRID) [PMID 32877691]; PDHA1 (BioGRID) [PMID 31536960, 32877691]; PDHB (BioGRID) [PMID 31536960]; PDK3 (BioGRID) [PMID 32877691]; PHB1 (IntAct/BioGRID) [PMID 22453275, 27025967]; PHB2 (IntAct) [PMID 22453275]; PMPCA (BioGRID) [PMID 32877691]; PNP (HPRD) [PMID 12068295]; PNPT1 (BioGRID) [PMID 32877691]; POLDIP2 (BioGRID) [PMID 32877691]; POLG (IntAct/BioGRID) [PMID 22453275, 32877691]; POLRMT (IntAct/BioGRID) [PMID 21278163, 29149603, 32877691]; PPA2 (BioGRID) [PMID 32877691]; PPAN (BioGRID) [PMID 24981860]; PPIF (BioGRID) [PMID 32877691]; PPM1G (IntAct/BioGRID) [PMID 28330616, 35271311]; PPP2R1A (BioGRID) [PMID 23443559]; PRC1 (BioGRID) [PMID 31586073]; PRORP (BioGRID) [PMID 32877691]; PTCD3 (IntAct/BioGRID) [PMID 22453275, 32877691]; PTMA (BioGRID) [PMID 35271311]; PYCR1 (BioGRID) [PMID 32877691]; PYCR2 (BioGRID) [PMID 32877691]; PYHIN1 (IntAct/BioGRID) [PMID 25665578, 28077445].
TFAM interacts with QRSL1 (BioGRID) [PMID 32877691]; RAB11A (IntAct/BioGRID) [PMID 29568061]; RAF1 (BioGRID) [PMID 36244648]; RBBP4 (BioGRID) [PMID 35831314]; RBBP7 (BioGRID) [PMID 35831314]; RBM28 (BioGRID) [PMID 24981860]; RBM39 (BioGRID) [PMID 28302793]; RECQL4 (BioGRID) [PMID 29229926]; REPIN1 (BioGRID) [PMID 24981860]; REXO4 (BioGRID) [PMID 24981860]; RIGI (BioGRID) [PMID 32513696]; ROR2 (IntAct/BioGRID) [PMID 35384245]; RPA1 (BioGRID) [PMID 26344197]; RPL35 (BioGRID) [PMID 24981860]; RPL7L1 (BioGRID) [PMID 24981860]; RPS6KB2 (BioGRID) [PMID 25324306]; RRP12 (BioGRID) [PMID 24981860]; RRP1B (BioGRID) [PMID 24981860]; RTN4IP1 (BioGRID) [PMID 32877691]; RYK (IntAct/BioGRID) [PMID 35384245]; SAFB (BioGRID) [PMID 35831314]; SAFB2 (BioGRID) [PMID 35831314]; SDHA (IntAct/BioGRID) [PMID 29128334]; SET (IntAct/BioGRID) [PMID 24981860]; SFXN1 (IntAct/BioGRID) [PMID 29568061].
TFAM interacts with SHMT2 (BioGRID) [PMID 32877691]; SLC16A11 (IntAct) [PMID 28666119]; SLIRP (BioGRID) [PMID 32877691]; SMARCA5 (BioGRID) [PMID 24981860]; SMARCB1 (IntAct) [PMID 30108113]; SNRNP70 (BioGRID) [PMID 29802200]; SOX10 (IntAct/BioGRID) [PMID 35140242]; SOX15 (IntAct/BioGRID) [PMID 35140242]; SOX17 (IntAct/BioGRID) [PMID 35140242]; SOX2 (IntAct/BioGRID) [PMID 34732716, 35140242]; SOX4 (IntAct/BioGRID) [PMID 35140242]; SOX5 (IntAct/BioGRID) [PMID 35140242]; SOX6 (IntAct/BioGRID) [PMID 35140242]; SRF (IntAct) [PMID 35016035]; SSBP1 (IntAct) [PMID 22453275]; STAT4 (IntAct/BioGRID) [PMID 35140242]; STATH (IntAct/BioGRID) [PMID 32296183]; STK38L (IntAct) [PMID 30108113]; SUCLA2 (BioGRID) [PMID 32877691]; SUPV3L1 (BioGRID) [PMID 32877691]; SUZ12 (BioGRID) [PMID 24457600]; TACO1 (BioGRID) [PMID 32877691]; TECR (IntAct/BioGRID) [PMID 32296183]; TEFM (BioGRID) [PMID 32877691]; TFB1M (IntAct/BioGRID/HPRD) [PMID 12068295, 12897151].
TFAM interacts with TFB2M (IntAct/BioGRID/HPRD) [PMID 12068295, 12897151, 29149603]; THEM4 (BioGRID) [PMID 32877691]; TIMM44 (BioGRID) [PMID 32877691]; TLX1 (IntAct/BioGRID) [PMID 35140242]; TLX3 (IntAct/BioGRID) [PMID 35140242]; TMPRSS11B (BioGRID) [PMID 34709727]; TMPRSS2 (BioGRID) [PMID 34709727]; TNIK (IntAct) [PMID 17353931]; TOMM40 (BioGRID) [PMID 31536960]; TOP3B (BioGRID) [PMID 34709727]; TRIM14 (BioGRID) [PMID 29053956]; TRMT10C (BioGRID) [PMID 32877691]; TRMT61B (IntAct/BioGRID) [PMID 29568061]; TRUB2 (BioGRID) [PMID 32877691]; TSFM (BioGRID) [PMID 32877691]; TSPAN1 (IntAct/BioGRID) [PMID 32296183]; TSPYL1 (BioGRID) [PMID 24981860]; TUFM (IntAct) [PMID 22453275]; TWNK (BioGRID) [PMID 32877691]; UFL1 (BioGRID) [PMID 32807901]; UQCRC1 (IntAct) [PMID 22453275]; UQCRQ (BioGRID) [PMID 31536960]; USP14 (BioGRID) [PMID 30425250]; VARS2 (BioGRID) [PMID 32877691]; VCAM1 (IntAct) [PMID 22623428].
TFAM interacts with VDAC2 (BioGRID) [PMID 31536960]; VWA8 (BioGRID) [PMID 32877691]; WDR46 (BioGRID) [PMID 24981860]; WDR5 (BioGRID) [PMID 33022573]; WIZ (BioGRID) [PMID 32877691]; WTAP (IntAct/BioGRID) [PMID 29507755]; WWP2 (BioGRID) [PMID 31048545]; YWHAH (BioGRID) [PMID 35831314]; ZBTB2 (BioGRID) [PMID 33301849]; ZBTB24 (BioGRID) [PMID 24981860]; ZMYND8 (BioGRID) [PMID 31753913]; ZNF512 (BioGRID) [PMID 32877691]; ZNF512B (BioGRID) [PMID 32877691]; ZNF644 (BioGRID) [PMID 32877691]; ZRANB1 (BioGRID) [PMID 35944360]; ZUP1 (BioGRID) [PMID 29576527].
TFAM is in a complex with POLRMT (IntAct) [PMID 14681455, 29149603]; TFB2M (IntAct) [PMID 14681455, 29149603].